ZNF737 (zinc finger protein 737)
Homo sapiens, ChEA3 tissue library, colon

Content: genes co-expressed with the factor in samples of this tissue

Co-expressed genes (300):
CTD-2245F17.3 ZNF808 ZNF611 RP11-687F6.4 GAPDHP39 ZNF529 ZNF253 NPM1P30 RPL7P57 HYCC2 PABPC1P11 AL049794.1 ZNF468 DNAH7 RP11-428G5.7 RP11-23J18.1 DSTNP5 HADHAP1 ZNF681 OR1AB1P CELA2A SYCP1 ZNF43 HNRNPA1P34 AIFM1P1
RPS18P6 ZNF93 ZFP14 ZNF28 ZNF813 RP11-488L18.1 SPMIP11 ZNF605 PUS10 BP-21201H5.1 ZFP30 ACOT11 RGR MAP3K13 RP11-397E7.1 VWA5B1 POTEG TTC39B ANKRD45 FAM221B GDAP2 ZNF675 ZNF264 RP11-9J18.1 RP11-378G13.2
RSPRY1 BUB3P1 AMY1A LRIG2 ZNF470 RP11-454F8.2 SLC6A11 LHX8 ZNF486 RPL9P28 FOXP1 CH17-60O17.11 IGHVII-44-2D IGHVII-20-3 SLC30A4 PLEKHA5 SPG11 LAMB4 ZC3H6 BEND2 ABHD18 BBIP1 SYCP3 HNRNPA1P3 NUBPL
ZNF44 MAPRE1P1 CYP20A1 GK5 RABGAP1L ME2P1 RPS4XP21 RP11-1396O13.2 RP1-228P16.7 ZNF814 ZNF91 KLB ZNF320 ZNF891 ELOCP33 PDILT PGGT1B BMS1P16 MPV17L RPS4XP13 ZNF765 SLC25A5P4 CATSPER2 GADL1 BCAS2P2
ZIK1P1 USF3 ZNF549 S1PR2 PKD2L1 ZNF829 ZNF708 H2AZP1 GTF2IRD2 ZNF660 GDI2P1 INPP5B PDE11A RP11-722G7.1 AC074019.2 POC1B ZNF506 GOLGA6L22 SPATA31C1 RHD BAZ2B AC009961.2 ZNF726 DMAC2L HARBI1
TRMT9B RPL21P116 FBXL20 NPAP1 KLF8 ALPK1 CDH18 ESR2 CLCN3P1 RPL23AP35 CTD-2554C21.2 TVP23CP2 RP11-382N13.1 EXPH5 ZNF774 AC104978.1 NOX5 AL353898.1 SLC26A8 DDX50P1 EVI5 RPS20P22 SDR16C6P CYP1A2 ZNF141
RP11-496H15.2 GCNT2 SCAF11 ZNF701 FRK RP11-176H8.1 AL354822.1 RP11-179H18.5 RP11-126F18.2 PXMP4 RPL21P135 ZNF225 GDF5-AS1 AC007016.3 LPO RP11-63P12.2 EYS RPSAP11 MTHFD2P1 SEC13P1 ZNF347 RPS15AP5 PRDM5 ZNF333 ZNF527
RP11-820K3.3 RPH3A RPL7P41 GPR82 CHD9 SMPD4P1 RP5-1107A17.2 TRHDE RD3 TERB1 RP11-270M14.1 ASPA KRT17P5 PPIP5K2 TYW5 PLA2G2C RP6-159A1.2 LRRC37A7P NPHP3 ATP6V0A2 RPL3P3 LRRC37A2 ZNF101 DNAJC16 AKR1B15
AL360294.1 TSPAN10 CCDC27 ZNF562 GPR21 LYRM7 DHFR2 AC096775.2 DYNAP CFLAR TMEM68 PDE6A ZNF383 RP5-1198O20.5 TBC1D12 RPL31P61 ATP5MFP6 RP11-455G16.1 MLANA ZNF766 AC104651.2 KATNAL2 WHAMMP3 RPS7P6 DRC12
AMY1B RP11-57C13.5 TPH1 TMEM106B CTD-3131K8.1 BRIX1P1 SRARP CTAGE13P MYCBPAP RPL36P16 EIF4A1P6 CCNB3P1 RP11-71H17.1 RPS15AP40 RPSAP21 CTC-505O3.1 CTC-209L16.1 SELENOWP1 RP11-382J24.2 SDHDP2 RP11-7G12.1 HDIP1 PUS7L CTD-2315A10.1 AOX2P
APAF1 GS1-21A4.2 TOGARAM1 TNRC6B MDM4 WHAMMP2 POU5F2 PLA2R1 ZNF493 ZNF382 ZNF268 SP100 PLCE1 TET2 SBF2 RP11-484L7.2 UNC13C RP11-313J2.1 CYCSP1 SSTR2 ZNF559 RPL7P22 RNF125 CYCSP4 HYPK
ATF7IP NPM1P45 CTD-2547L16.3 CACNA1D MARVELD2 RP11-159H22.1 TPRKBP1 GALR1 RP11-713H12.1 RPSAP62 SZT2 RPL32P9 CTD-3105H18.14 RP11-451J24.1 RPL17P2 NPM1P50 CTC-543D15.1 RPL23AP16 H2AZP3 SRGAP1 ZNF626 CTD-2302E22.1 RPS18P1 AC110926.4 RPL10AP1
